F-BAR domain containing
Homo sapiens, HGNC gene groups

The F-BAR domain, also known as the extended FCH domain (EFC) in PCH family proteins includes the FCH domain and CC region and is only weakly similar to the BAR domain. By sequence alignment, structural, biochemical and cell biological studies, it has been shown that the EFC is actually an extended BAR domain, and that F-BAR domains share similar properties with BAR domains. The F-BAR domain plays a role in dimerization and membrane phospholipid binding. References: PMID:31160379.

Identifier: HGNC group 1288
Parent terms: subgroup of AH/BAR superfamily

Members (23):
- TRIP10 (thyroid hormone receptor interactor 10)
- PSTPIP1 (proline-serine-threonine phosphatase interacting protein 1)
- FCHO1 (FCH and mu domain containing endocytic adaptor 1)
- SRGAP2C (SLIT-ROBO Rho GTPase activating protein 2C)
- SRGAP2B (SLIT-ROBO Rho GTPase activating protein 2B)
- SRGAP1 (SLIT-ROBO Rho GTPase activating protein 1)
- FCHO2 (FCH and mu domain containing endocytic adaptor 2)
- SRGAP3 (SLIT-ROBO Rho GTPase activating protein 3)
- FER (FER tyrosine kinase)
- PSTPIP2 (proline-serine-threonine phosphatase interacting protein 2)
- GAS7 (growth arrest specific 7)
- FCHSD2 (FCH and double SH3 domains 2)
- SRGAP2 (SLIT-ROBO Rho GTPase activating protein 2)
- PACSIN3 (protein kinase C and casein kinase substrate in neurons 3)
- ARHGAP4 (Rho GTPase activating protein 4)
- NOSTRIN (nitric oxide synthase trafficking)
- FNBP1L (formin binding protein 1 like)
- PACSIN2 (protein kinase C and casein kinase substrate in neurons 2)
- ARHGAP45 (Rho GTPase activating protein 45)
- FES (FES proto-oncogene, tyrosine kinase)
- FNBP1 (formin binding protein 1)
- FCHSD1 (FCH and double SH3 domains 1)
- PACSIN1 (protein kinase C and casein kinase substrate in neurons 1)
